Organism: Homo sapiens
Source: Harmonizome dataset GeneRIF Biological Term Annotations
Set type: biological term
Association: gene-biological term associations from literature-supported statements describing functions of genes
Measurement: association by literature curation

Genes (40):
FGA, IL15, AMH, CFHR2, TEX101, H19, ECM1, G6PD, RAD51, FGB, CXCL12, SERPINC1, PRM2, F2, PAPPA, PRM1, PTH1R, AHCY, MEST, MYOC, CSF3, TNFSF12, FOXP3, CXCR4, CYP19A1,
CFTR, CP, POLB, FSHR, LGMN, PDIA3, IGF2, TXNDC8, IL18, SHBG, LGALS3, LRRC32, POLK, FGG, TRIM5

Gene list: assisted
